# U5 snRNA binding

Organism: Schizosaccharomyces pombe
Source: Gene Ontology annotations
Aspect: molecular function
Evidence codes: IBA biological aspect of ancestor; IEA electronic annotation

Binding to a U5 small nuclear RNA (U5 snRNA).

Genes annotated directly (2):
- cwf10 (GTPase Cwf10): enables, IBA
- spp42 (U5 snRNP complex subunit Spp42): enables, IEA

Identifier: GO:0030623
Parent terms: is a snRNA binding
